16373702-Table3
Homo sapiens, Enrichr library GeneSigDB

Study: PMID:16373702
Set type: gene signatures transcribed from tables of published papers
Resource: https://pubmed.ncbi.nlm.nih.gov/22110038/

Genes (9):
- MAP4K1 (mitogen-activated protein kinase kinase kinase kinase 1)
- PSMB8 (proteasome 20S subunit beta 8)
- CCL5 (C-C motif chemokine ligand 5)
- CORO1A (coronin 1A)
- RAC2 (Rac family small GTPase 2)
- UBD (ubiquitin like modifier D)
- LYZ (lysozyme)
- PPP1R16B (protein phosphatase 1 regulatory subunit 16B)
- CCL18 (C-C motif chemokine ligand 18)
